LANSOPRAZOLE
Homo sapiens, Harmonizome dataset DGIdb Drug Targets 2026

A sulfoxide that has formula C16H14F3N3O2S. (Chemical Entities of Biological Interest Ontology, CHEBI_6375)

Link: https://dgidb.org/results?searchType=drug&searchTerms=LANSOPRAZOLE
Set type: drug
Association: protein-drug associations by data aggregation and curation
Measurement: association by data aggregation

Genes (26):
TPSD1, PHOSPHO1, SLC22A6, ATP4A, SLC22A8, GSR, ATP4B, CYP1A1, IL1B, CXCL8, SLCO1B1, CYP2C19, ABCB1, RGS4, NPC1, RAB9A, ALOX15, PLK1, KDM4E, BAZ2B, MAPT, VDR, CYP2D6, NFE2L2, EHMT2,
CYP3A4
